Transcription factor: Dr1 (down-regulator of transcription 1) (part 3 of 3)
Species: Mus musculus
Database: TFLink, small- and large-scale evidence

Targets, continued:
Cbs, Cdkn2aip, Rcn1, Pcsk6, Aplp1, Fn1, Rbpms, Epn3, Dnaja3, Dgkz, Rp2, Bltp3a, Ap3d1, Lipt2, Wdr90, Eif2ak1, Hemk1, Srsf6, Mrps14, Rhot2, Ube2d2a, Smchd1, Srrd, Hmgb2, Bin2,
Pmaip1, Kif21b, Cldn19, Sult4a1, Rps23rg1, Nmd3, Chd3, Cpne5, Ppp5c, Map3k1, Ralgapa2, Larp1b, Dr1, Upf1, Dusp15, Hhipl1, Slbp, Adam19, Tnfrsf10b, Uba3, Chd6, Slc61a1, Ly75, Cfap20, Zkscan2,
Mrnip, Ldlr, Sema6c, Vsir, Adgrg6, Rrbp1, Ankrd40, 4933424G06Rik, Dcaf13, Smad7, Zfp217, Map2k1, Capns1, Dipk1a, Zfp28, Gbf1, Fbxo44, Rims3, Gm27021, Tpr, Mycn, Tmem45b, Myl9, Polr2h, Abhd17a,
Rbm25, Cox5b, Erich4, Dync2h1, Mdc1, Myl6b, Prdx4, Amz1, Map1a, Ei24, Atp6v1b2, Gli1, Enkur, Cgref1, Mmp23, Prom2, Nckap5, Ahnak2, Clgn, Hsf1, Ror2, Mrps35, Jtb, 4933430I17Rik, Fam131c,
Tmem171, Tspan3, Ca8, Gm9958, Lin52, Snx24, Neurod1, Ntrk1, Col4a3, Prkca, Pnma2, Gm2a, Sik1, Bbs10, Pola1, Tmbim4, Eif4e3, Zeb2, Pepd, Spata24, Kmt5b, Paxbp1, Ctbp1, Ropn1l, Ints3,
Pik3r1, Bsdc1, Msantd3, Bola3, Phf23, Brcc3, Dll1, Pnpla8, Mettl25, Dyrk1b, Iars1, Taok2, Pmm1, Mcu, Acacb, Ly6g6e, Fzd10, Hrh3, Hbs1l, Auts2, Slc39a11, Fzd7, Zbtb25, Disp1, Grm8,
Npl, Tpst2, Mknk2, Mrpl55, Armcx4, Nufip2, Rere, Smyd5, Coa5, Rala, Them4, Chmp7, Mxd1, Rb1cc1, Cd47, Ube4a, Hspd1, Tfb2m, Pla2r1, Stil, Ksr1, Hand1, C1qtnf12, Ccnc, Actg2,
Slc35a5, Ankrd26, Atg13, Ggn, Tmem65, H2az2, Slc38a9, Myot, Anapc11, Cd59b, Fkbp8, Kctd2, Thada, Fam227a, Tmprss12, Coq10b, Ubl7, Susd5, Egfl7, Tbc1d13, Polr1d, Ttyh2, Slc5a9, Dzip1, Hs6st1,
Tmem150c, Dlk1, Ccdc92b, Gria1, Mtmr12, Rraga, Nrsn2, St3gal5, Rpl7, Gosr2, Cnpy3, Pwp2, Sp9, Pheta1, Tmem235, Sacs, Arpc4, Gpi1, Umad1, Runx3, Trim44, Arl2bp, Polr3g, Cox4i1, Kars1,
Dynlrb1, Ccser2, Smim19, Crlf1, D930020B18Rik, Nob1, Klf3, Celsr2, Airim, Polr3d, Dyrk2, Rps4x, Ctsd, Pid1, Erich2, Wars1, Cxcl16, Gm10941, Fhip2b, Dtwd1, Hnrnpa3, Frmd4a, Lgr6, Trnp1, Ptpn5,
Ilkap, Ffar1, Stard10, Wiz, Glrx2, Pck2, Mb21d2, Inka1, Ddx11, Zscan12, Ndor1, Dcun1d3, Als2cl, Gata6, Tuba1b, Pdzrn3, Npepps, Brf1, Tcf7l2, Zdhhc20, Morc2a, Golt1a, Psen1, Traf2, Kcnj3,
Col18a1, Dpy19l3, Il13ra1, Mtrr, Galk2, Pknox1, Cacfd1, Elf2, Crhr1, Ddx50, Foxn3, Cartpt, Rmi1, Tnfaip8l3, Prkg1, Orai1, Golim4, Abca7, Surf6, Pars2, Pcdh7, Hoxb6, Prpf6, Scn3a, Arpp19,
Ccnd3, Cyfip2, Mrps34, Cnih4, Abhd11, Rfc5, Eln, Gprasp2, Abcc9, Tcirg1, Usp19, 2310009B15Rik, Mthfr, Dyrk1a, Mbd5, Or2t45, Ndufaf5, Atp5mj, Steap3, Ankrd28, Chchd7, Ggh, Sdhaf3, Foxo1, Gtpbp4,
Cct7, Zap70, Tmem39a, Tnks2, Stmn1, Ppp2r5e, Slc39a4, Tcerg1l, Rbbp6, Tamm41, Chek2, Abcc8, Bap1, Lypd6b, Zkscan17, Acly, Rab7, Qdpr, Mtmr3, Pigk, Vopp1, Haus1, Wdfy1, Commd1, Rnf135,
Ttbk2, Endov, Lyrm4, Gtf3c2, Aatf, Faim, Txndc5, Rnf123, Nprl2, Scnn1g, Fubp3, Scn5a, Hs2st1, Blmh, Mcc, Commd10, Gm3164, Apc2, Spry4, Gpc3, Hmces, Tnfrsf1b, Zc3h18, Zbtb7a, Bacc1,
Klk14, Psme1, Neurog1, Trap1, Fbxo11, Brd1, Stk3, Spast, Tmem266, Cd164l2, Magohb, Phf21b, Fech, Cfap58, Elk4, Plxnc1, Wac, Ptgr2, Susd2, Tmem116, Arfip2, Cryz, Pdss1, Stam2, F2r,
H2bc4, Kank3, Alk, Pbdc1, Phka1, Zpr1, Pdia3, Rab8a, Kcnh8, Hnrnpa0, Pdgfra, Rpa3, Zfp715, Msmo1, Gjc1, Cep76, Scd1, Pde11a, Creb3, Htra2, Pdcd6, Oip5, Zfp37, Dkk1, Col6a2,
Agfg1, Brd10, Adcyap1r1, Ryr3, Jkamp, Rnf115, Gpn3, Zfp386, Akap5, Tcf25, St7, Cib2, Mkx, Rhbdd2, Pigu, Gm13090, Arhgef17, Prickle3, Trmt9b, Mrc2, Gatc, Zfp661, Mettl28, Slc4a7, Cntrl,
Knstrn, Cyp1a2, Srsf2, Washc1, Gjb2, Pdzd11, Cyba, Gtf3a, Vegfb, Mtarc2, Lamc1, Cmtr2, Nsmce2, Abhd8, Gca, Mettl21a, Asxl3, Tmem53, Svbp, Ier5l, Arnt2, Spmap2l, Ttk, Obsl1, Sec16a,
Sfrp4, Itgb4, Trpm3, Sidt2, Lrp10, Vav1, Hddc3, Mitd1, Brf2, Fmn1, Sclt1, Dkc1, Psma7, Ezh1, Gpr45, Ube2q2, Gpr107, Tpx2, Asap1, Ubl4a, Dnajc27, Cpne4, St6galnac3, Gm9996, Ehd2,
Tdrd3, Fa2h, Galnt6, Pop5, Kcnk5, Snf8, Hs1bp3, Polr2j, Afg3l2, Rngtt, Gpaa1, Dennd4c, Pik3ap1, Tfdp1, Tnfsfm13, Adgrb3, Rps6, Kif23, Hoxc6, Adgra2, Esrp2, Arl1, Phf20, Ndufaf7, Ramp3,
Prdx6, Nsun6, Cstb, Catsper2, Lacc1, Gna13, Dph6, Pgrmc2, Fgd4, Chtf18, Sync, Aagab, Xrn1, Aifm3, Dsn1, Marveld1, Phactr4, Scamp4, Art3, Mgst3, Sfi1, C730034F03Rik, Wdr91, Cfap298, Frs2,
Ubash3a, Sec61a2, Xrra1, Fbxo30, Lnpk, Ppt2, Castor1, Nelfb, Erc2, Txndc12, Ska1, Klf16, Tecr, Mcur1, Ephb4, Dnai1, Fdxr, Ppif, Pla2g4a, Sdk1, Alad, Gopc, G3bp1, Srbd1, Chmp1a,
Cenpp, Dhx34, H2bc7, Uggt2, Srm, Slc5a1, Asap3, Gabra2, Slc68a1, Topbp1, Arhgef12, Faah, Cfap300, Rabep1, Sox6, Zfp444, Urb1, B4galt7, Sass6, Cap2, Mrpl28, Virma, Fgf11, Ddx27, Atp11c,
Alg10, Atf6b, Dock3, Srsf11, Glyr1, Erfe, Dennd4a, Mfap5, Fzd6, Dok6, Prkn, Fen1, Trp53bp2, Acp7, Atp6v1c1, Dhx32, Idua, Naa30, Zfp553, Rars1, Serpinb6a, Slit2, Pyroxd1, Sertad4, Zbtb4,
Myo19, Wnt6, Vwa8, Dap, Aatk, Trp53rkb, Vac14, Spc24, Fst, Lmo2, Papln, Lztr1, Zmat3, Prdm16, Mis18a, Slc12a5, Rpgrip1, Ythdf2, Exo5, Adamtsl5, Tgfbi, Rpf1, Snai3, Slc29a4, Mecom,
Lrp1, Klf11, Zfp148, Tmem141, Rab27b, Usp46, Msl1, Zfp329, Capzb, Echdc3, Ptprn, Zfp408, Zfp758, Cand2, Fez1, Mapre1, Dixdc1, Zfand5, Syt14, Mal2, Psen2, Nox4, Ppat, Mrrf, Hexa,
Ttll8, Acss1, Dnaaf3, Ablim2, Dnajb1, Mapk9, Psap, Socs6, Srsf4, Tatdn1, Ankrd54, Apbb1ip, Kdm5a, Slc6a16, Eif4ebp2, Or10d4, Hmgn2, Ric8a, Adcy9, Kazald1, Ireb2, Lrrc20, G3bp2, Tmem164, Ung,
Sf3a1, Marchf8, Cplx2, Rab8b, Tex15, Zdhhc21, Patj, Cask, Smap2, Kctd19, Szrd1, Pcdhga8, Cyp39a1, Pole, Dmwd, Foxl2, Sin3b, Ago4, Siae, Spaca6, Crabp1, Cdc20, N4bp2l2, Txnrd1, Pcnx3,
Itga2b, Bahcc1, Pxdn, Gm20503, Spata2l, Lat, Dele1, Zfp740, Ikbkg, Rtkn2, Flt3l, Actr3, Zmiz1, Hdac6, 4933428G20Rik, Pdha1, Fbxl8, Sptb, Npm3, Cdh7, Tmem64, Med6, Gm43552, Fgfr3, Aqr,
Grip2, Exosc3, Gck, Rrm2, Esco2, 2810408A11Rik, Ccp110, Spata2, Rexo5, Prkaca, Pnck, Pik3r5, Fam32a, Psmc2, Pias2, Map3k20, Tax1bp3, Myo5a, Fbxl2, Agk, Tmem70, Lmntd2, Tada1, Matcap1, Thbs3,
Chmp6, Uqcrq, Sec61a1, Ccdc43, Mllt1, Rasl11b, Dxo, Naa20, Plbd2, Ivns1abp, Zc3h7a, Jmjd4, Sdf4, Gm10644, Mtmr7, Meiob, Cd81, Capn15, Wipf3, Arrdc1, Arid4a, Sh3bgrl3, Usp45, Lyrm7, Adsl,
Aurka, Atm, Paqr4, Adam17, Sat1, Col26a1, Kif9, Klc2, Pdk1, Cul4b, Pi4k2a, Nelfcd, Rab9, Gata3, Fxyd7, Bmf, Zcchc17, Mad2l2, Ubac2, Apba2, Xrcc4, Mfap3, Chp1, Ap1s1, Abr,
Bin1, Fhl2, Nfatc2, Gxylt1, Wdr72, Ulk1, Zfp26, Kif18b, Eif2ak4, Agtrap, Edem3, Rbp4, Hhip, Mrpl23, Lhx2, Tbx4, Kcnip2, Cacng5, Patl1, Ogdhl, Rtn4rl2, Sh2d5, Gnb2, Psmd9, Pcyt2,
Kpna4, Swi5, Crebl2, Opa3, Pir, Vrk1, Ifna9, Ptges3, Bcan, Scrn3, Srd5a3, Kdm4d, Taf9, Thtpa, Vps8, Iqgap3, Ppic, Xlr4a, Gramd4, BC024139, Gnl3, Cspg4, Mettl18, Rpusd1, AA474408,
Kpna2, Setd2, Fbxw27, Irag1, Prmt2, Trim37, Rfx7, Esrrg, Trim25, Pik3ca, Casc3, Commd7, Zfp27, Baz1a, Cenph, Rps6ka4, Lrrc28, Nphp3, Smarcd2, Bms1, Grhl3, Kpna1, Ablim3, Sulf2, Rrp7a,
Gdf9, Slc12a6, Eras, B4galt4, Tdrd5, Cnr1, Hmgn5, Armc6, Lypd1, Kyat3, Exoc7, Fbxo43, Zfp663, Senp6, Borcs8, Me2, Mark4, Stk38, Tspan18, Ccdc71, Junb, Pabir1, Ripor2, Cc2d1b, Klc1,
Slc40a1, Slc35b4, Pdlim5, Tfcp2, Mpnd, Mien1, Amz2, Col11a1, Knop1, Cant1, Lsm6, Gpr176, Timmdc1, Ripply3, Wdfy2, U2surp, Plppr3, Pfn2, Eml2, Wasf2, Gpc6, Zcchc14, Fau, Nmral1, Iqcc,
Sh2b1, Gm28778, Ttc4, Slc41a1, Foxred2, Slitrk4, Mrps18b, Shd, Fiz1, Alas1, Tab3, Sap25, Srpk1, Id4, Arhgap20, Pde4c, Esf1, Calm3, Cdkn3, Sack1f, Rpn1, Nyap1, Zfp106, Grpel2, Ocln,
Rhoa, Tle5, Foxp1, Pygl, Ubxn2b, Cdh24, Gpt2, Bad, Zfp688, Spink10, Entpd7, Klhl18, Eef1akmt1, Rbm7, Cdc14b, Galnt14, Amdhd2, Tmem62, Gtf2h2, Rab35, Hip1r, Chchd3, Rhbdd3, Tnip2, Lingo2,
Trappc2, Pcp4l1, Cdc40, Mgmt, Gprin1, Sgta, Atxn7l1, Cdc42bpb, Rbx1, Galnt2, Sema6d, Gmppa, Tmem44, Gpbp1l1, Chrdl1, Ascc1, Pelp1, Rsbn1, Atp6ap1, Fstl1, Snap23, Plekha2, Mthfsd, L3hypdh, Lrrk2,
Usp21, Mtf1, Ift57, Calb1, Sephs1, Rhou, Larp1, Hnf4a, Adamts15, Crtc1, Nkx2-2, Golm2, Hdgfl3, St3gal2, Eri3, Dnajc18, Ecscr, Tnk2, Slc30a3, Ptges2, Rab2b, Tespa1, Romo1, Rab11fip4, Il17rb,
Ptgis, Otub2, Tigd2, Fbln2, Tomm22, Trub2, Rbbp8, Pfn4, Degs2, Ss18l1, Or8b43, Zhx3, Rnft1, Zfp69, Egflam, Psmd14, Arhgap17, Zfp618, Prkcsh, Usp17lb, Ube2d3, Stk10, Klf15, Aacs, Cpsf2,
Map3k7, Plaat1, Smg6, Tmem184b, Pim2, Cdc26, Foxred1, Pank4, Lhx1, Calr4, Casp2, Hmbox1, Rabggta, Dut, Odc1, Tekt2, Trmt10c, Ighmbp2, Ids, Col4a1, Defb26, Mettl6, Tsn, Slitrk3, Hbegf,
Fbxo33, Rasgrp3, Blm, Elmod2, Uqcc6, Aebp1, Gm525, Lrrc8a, Myl12b, Tspoap1, Nek7, Mxra7, Garin1b, Rtkn, Ptpn11, Carm1, Nop14, Ece1, Cdk11b, Prkcb, Pde1b, Arhgap36, Pou2f2, Ahnak, Wdr62,
Ptprk, Ckap5, Cdpf1, Slc9b2, Gm8237, Limd2, Ccnd1, Pex5l, Glipr2, Bex3, Prtn3, Ino80b, Sae1, Eri2, Tmem68, Hpf1, Tfam, Begain, Spon1, Mapk1ip1, Tspan9, Galnt13, Ogfod2, St3gal3, Hspa1b,
Ndufa6, Isca2, Ift25, Morf4l1, Il34, Zfp467, Ampd2, Brme1, Llph, Atp5me, Rnf141, Rnf38, Utp14b, Ddx25, Lsm7, Pomk, Mnmip1, Neu3, Slamf7, Mme, Lmnb2, Tmc7, Gdap2, Cemip, Perp,
Rufy4, Cnksr1, Brinp2, Zc3h12a, Ankrd24, Specc1l, Rassf7, H2ac15, C1d, Smpd3, Cadm2, Slc36a1, Lingo3, Tacc1, Cav2, Mcub, Mfap3l, Prkag2, Bbs12, Bcam, Socs5, Cep83, Amotl2, Otulin, Crhr2,
Slc22a5, Gm3625, Cutc, Zfp809, Plekhg3, Cyria, Galnt18, Dpysl5, Vmn1r53, Ccdc106, Maco1, Fbxl20, Tprn, H2bc22, Slc25a51, Yme1l1, Fam167a, Cs, Glb1l2, Atp13a2, Mrpl42, Ankrd29, Anks1, Ell, Flna,
Impa2, Fkbp6, Supt20, Mettl8, Crlf2, Dnajc14, Zfp326, Snx7, Rbm38, Atp6v1d, Flywch1, Sco1, Cyth2, Crtap, Wnt3, Ube2a, Sbno1, Pak6, Ccdc12, Fignl1, Slc4a3, Prr15l, Anapc16, Zkscan8, Cbx7,
Cdk20, Bambi, Ppm1m, Sirt2, Camkmt, 2610318N02Rik, Mcee, Vmn1r205, Ces1f, Tecta, Gclm, Abca8a, Pola2, Ate1, Phka2, Trabd, Pus3, Peds1, Mmd2, Tma7, Slc1a5, Hexd, Tor2a, Bop1, Npffr1,
Steap1, Fry, Atg2a, Pgpep1, Hspa4l, Elp4, Aasdhppt, Lbhd1, Vps53, Nup37, Kctd7, Celf3, Tlk2, Nek3, Cd164, Evi5, Tpd52l1, Mettl4, Topaz1, Iqank1, Nusap1, Galr2, Bdp1, Zgrf1, Cntnap4,
Fpgs, Carnmt1, Pde5a, Srsf5, Smarcd1, Setdb2, Fam193a, Alkbh2, Vps37b, Lgi2, Arl6ip6, Hmox1, Oxct1, Vangl1, Slc4a8, Eif1b, Scamp3, Clu, Dnajb11, Cep55, Heyl, Uba5, Podxl2, Prkaa1, Slc52a3,
Mta3, Med22, Col13a1, Mier3, Ccdc127, Elmod1, Mpc1, Cpt2, Ace, Ctnnd2, Tigar, Abcc2, Cdon, Asl, Zfyve16, Abcc5, Rpl18a, Or4n5, Srcap, Adck2, Zfp36, Uevld, Rpl30, Nsmf, Cyren,
Fbxl9, Drg1, Ginm1, Rnf212, Brat1, Scaf8, Elk1, Sh3rf1, Rpia, Cct8, Ap4b1, Agtpbp1, Prrg4, Mei4, Tmem38b, Zfp438, Timm23, Fgfr1op2, Dnase1l1, Fam149b, Tyw1, Arfgap1, Uso1, Adamts14, Slc35f3,
Lsm10, Trmt44, Blvra, Terf2, Ube2d1, Canx, Hdac5, Cops9, Ehd3, Mrpl38, Xrcc2, Aak1, Stag3, Pik3ip1, Sphk1, Mpdu1, Fut7, Camsap2, Arhgap21, Pou5f1, Ralgps1, Pom121l2, Dvl2, Dsp, Wrap53,
Eif4a1, Gon7, Phykpl, Arhgef26, Dcaf6, Igdcc4, Gm20431, Ifi27, Phactr3, Scpep1, Spesp1, Gcgr, Pds5b, Tgds, Tmem127, Usp28, Egln3, Zfp60, Hccs, Kif12, AW554918, Vcpkmt, Keap1, Zfp185, Prep,
Tusc3, Atl2, Taf11, Hdgfl2, Ky, Tmem185b, Ankrd9, Anp32a, Hadhb, Rfxank, Cenpw, Rhod, Nfil3, Uck1, Sstr4, Esrrb, Dach2, 3110070M22Rik, Wipf1, Tas2r104, Lrrc1, Or9g19, 1110004F10Rik, Mrtfa, Ppp1r26,
Mettl22, Ppfibp1, Idh2, Calu, Gprc5b, Lrrc63, Pkp1, Cep128, Plekhg2, Brd3, Gmeb1, Gusb, Cdin1, Lap3, Slc25a28, Tex10, Vps13b, Taok1, Prkcd, Actr1b, Piezo2, Schip1, Spop, Slc26a2, Sun1,
Prelid2, Lyzl4, Zim1, Mylk, Dtwd2, Tmem216, Rspo4, Adar, Nmnat3, Xpo1, Irak1, Wnt9b, Gpd2, Zbtb2, Usp53, Vpreb1a, Stxbp1, Stim1, Ttll5, Mctp1, Gm28042, Med9, Cxcl12, Zbtb49, Nup54,
Ptk7, Cops6, Ankrd37, Itpk1, Rps6kb2, Fhl4, Zdhhc5, Lsm14b, Mindy2, Atp5f1e, Agpat3, Srgap2, Ppan, Man1b1, Ulk4, Psmc6, Lin9, Gm49486, Ro60, Cfap97, Raver1, Yrdc, Abcf2, Xrcc3, Col4a4,
Eya1, Nudt8, Sepsecs, Npepl1, Grk2, Ucp1, Fbln5, Ripor3, Cenpo, Tpm1, Atp2b2, Retnla, Glt28d2, Xpc, Use1, Hsph1, Slc44a1, Polr3c, Tmem161b, Psmd4, Nxph3, Rab3il1, Cldn11, Usp2, Map2k2,
Gatad1, Nfyb, Atl3, Acadl, Mbd2, Arhgdib, Ift81, Kcnc1, Dok1, Pla2g12a, Mmut, Qtman, Stat3, Snx11, Micu1, Cdkn2d, Batf2, Rnft2, Fbxo27, Kptn, Rps6ka2, Gabrg3, Gm20696, Slc39a9, Selenos,
Lgalsl, Csde1, Lrrc73, Agbl5, Ndufs3, Pfkp, Rxrb, Trib1, Rcor3, Tmem52b, Gnl2, Pp2d1, Hspa13, Itga3, Lmo4, Gpx1, Metrnl, Slc8b1, Cndp2, Optc, Acsl3, Crcp, Fancc, Sack1e, Sh3tc1,
Lmx1a, D630045J12Rik, Dip2a, Zfp354a, Dusp10, Mkrn1, Txlna, AU040320, Nek11, Hells, Dtd2, Lsm12, Fam53c, Hid1, Cdkl2, Specc1, Plekhm3, Ecd, Arx, Mrpl39, Mtmr4, Grin1, Grk3, Rcan2, Psmc4,
Fam90a1b, Hsp90b1, Marchf7, Mrpl45, Plxdc2, Zhx1, Arhgap18, Hnrnpd, Drd2, Rnf144b, Ttll13, Nrm, Chdh, Or7g29, Adamts6, Ddx4, Gnb4, Rab11fip1, Dusp26, Epha8, Spata13, Nos1ap, Atoh7, Ppfia3, Ghitm,
Sec13, Rsf1, Spc25, Hoxb1, Homer2, Acad12, Efnb3, Otud4, Cdca2, Rlf, Cpeb2, Man2b1, Pbx1, Ppip5k1, Ccdc82, Xpnpep1, Trrap, Hycc2, Mrps26, Eef1akmt3, Ndfip1, Slc12a8, Ppp1ca, Crip1, Dact1,
Tex24, Gatd1, Crat, Atxn7l2, N4bp2l1, Exo1, Selenon, Prpf40b, Ufsp2, Ran, Zer1, Foxi1, Pde3a, Cnot8, Dhx8, Arap1, Krt82, Ttll7, Klhl10, Rps6ka6, Wdr18, Nup155, Chrnb4, Timcc, Tmtc1,
Tdrd12, Depdc5, Sptssa, Pwwp3b, Elapor2, Gli3, Camk1d, Ndufa12, Tnrc6c, Inpp5e, Lrriq4, Ahi1, Ankle2, Gaa, Calml4, Vtcn1, Gart, Znhit1, Smc3, Raf1, Rpl19, Asnsd1, Irak3, Gm15737, Rce1,
Carinh, Tcea2, Ncs1, Paqr3, Ap3s2, Ext1, Kifc5b, Rfx3, Pigc, Zfp395, Rhbdl1, Lypla1, Wdr37, Crtc3, Brd2, Nrn1, Adamtsl1, Chfr, Pfkfb4, Ca12, Ppp1r14b, Fam162a, Relch, Kpnb1, Chek1,
Fgg, Akt3, Rtl4, Btg2, Akain1, Sel1l, Acyp1, Scaf1, Tmed2, Nt5dc3, Mroh5, Lrrc2, Ascc3, Zfp219, Nudcd1, Bcl9, Zic3, Ltbp1, Hexb, Wbp2, Bcl2, Spryd4, Slc25a12, Tescl, Nrbf2,
Chrdl2, Map4, Or10c1, Mphosph9, Ube2e1, Clec12a, Slc49a4, Loxhd1, Mei1, Dync1i2, Ppp1r35, Adck5, Ccdc17, Acvr2b, Serf2, Eef2, Zhx2, Trh, Ccer2, Snx2, Mki67, Ppil6, Hebp1, Thumpd2, Alg13,
Syngr4, Ube2z, Fam53b, Shroom2, Nefm, Clic4, Pik3c2b, Cx3cl1, Mycbp2, Gm21834, Pigb, Rbm15, Ppp2r5a, Vasn, Cacng8, Hvcn1, Tunar, Ccnh, Stc2, Rc3h2, Rpl12, Smox, Xxylt1, Sir2l1, Zfp507,
Cul2, Ovol1, Dnajc6, Usp35, Nubp2, Gnao1, Cdc42ep4, Atosa, Loxl3, Arhgef7, Esyt2, H1f4, Gm15217, Elovl2, Gucy1b1, Ube2t, Slpi, Rnf167, Gfod2, Nup85, Ptpn14, Pfkfb3, Rusc1, Odad4, Rpl11,
Tmc3, Emc1, Phf8, Medag, Smad9, Necab1, Tanc1, Hspa12b, Vcp, Smoc2, Bicd1, Atp5f1d, Fnip1, Mcrs1, Lzts2, Ythdf1, Atp11b, Svip, Mettl16, Sufu, Nuak1, Pmvk, Mecr, Lnpep, Kat2a,
Rcbtb1, Adh5, Mphosph8, Mtus1, Fermt2, Calca, Atp7a, 6430550D23Rik, Inpp5a, Flcn, Zfp513, Tdp2, Slc12a2, Braf, Pgm3, Gk, Tlnrd1, Slc25a42, Fam91a1, Jhy, Usp29, F3, Psmd8, Il21r, Zfp784,
Mblac2, Tm9sf2, Piga, Gne, Skil, Slc39a3, Fosb, Pcdhgc4, C1qtnf1, Mpp3, Prpf38b, Gabrd, Kat5, Pex10, Coro1c, Ago3, Tspan7, Mex3d, Itga6, Tenm2, Hopx, Tubgcp6, Kcng1, Tmem63a, Mark2,
Chuk, Antxr2, Ccdc116, Spcs2, Slco1a5, Nmt2, Srp68, Hook2, Prkab1, Fgf4, Ndufb2, Slc66a3, Bsnd, Calcr, Reep4, Efcab3, Dcbld2, Rpl36, Rcc1, Ift22, Polg2, Lrrcc1, Ppp3ca, Cdc16, Upk3a,
Pip4k2b, Mob3a, Nkiras2, Cacna1i, Ncdn, Lgr4, Mrap2, Nolc1, Tesk1, Hspa1a, Alkbh4, Cdca8, Acbd5, Smoc1, Txndc16, Nectin4, Nfe2l2, Fbxo2, Pofut1, Nkd1, Lrrc36, Med12, Nudt18, Cirbp, Ldha,
Cycs, Gapdh, Ctnnal1, Gphn, Rpl28, Slc34a2, Paxx, Smurf2, Sh3glb1, Ilk, Baiap3, Slc24a4, Tkt, Foxp2, Cwh43, Ccdc47, Tyw5, Gpatch1, Pnrc1, Naxd, Esco1, Klhl36, Tmem220, Kat8, Prm2,
Rasgrf1, Arhgap44, Pde4dip, Gm28047, Coa4, A930002H24Rik, Ca13, Pms1, Cabp7, Uqcc2, Hnrnpc, Znrf2, Kdelr2, Trim17, Phf1, Smarca5, Ppfibp2, Myo5b, Daglb, Nol8, Ric3, Gpatch2l, Timm10b, Rab40c, Rbm20,
Pycr2, Rad9a, Zc3h4, Clasrp, Pdk3, Snrpe, Ttc41, Pclo, Chrne, Ep400, Sec11c, Mia2, Klhl11, Ube2n, Zfp800, Six1, Pcbp2, Crem, Wnt5a, Avpr1a, Med12l, Cenpu, Rragb, Pitpnm1, Gtf2a1,
Dlgap1, Atp1b2, Ankib1, Phf7, P2rx3, Cpn1, Vps35, Pnldc1, Zmiz2, Ppm1l, Dhx16, Dnai7, Ak6, Cimip2b, Slc25a23, Ttc34, Hormad1, Snx3, Wnk2, Chpf, Igsf9, Yap1, Ccdc157, Mctp2, Zkscan6,
Cnn2, Dipk1c, Dennd11, Nav2, Mrps25, Pfdn4, Txnl4a, Foxa3, Fcf1, Mapk3, Tbc1d31, Stac2, Noc3l, Slc67a2, Arrb2, Armc2, Frrs1l, Gnpnat1, Epha7, Ggps1, Tpm2, Itsn1, Chrna9, Traf4, Tgfb2,
Klhl35, Dok4, Wwc1, Gbx2, Fam98a, Kctd13, Leng8, Orai2, Pstpip2, Apip, Ndrg3, Vmn2r105, Pebp1, Cptp, Sntg2, Kcna3, Acad8, Tmem248, Nt5dc1, Thumpd3, Socs7, Phf19, Rnf157, Lpin2, Nsd3,
Zfp629, Mcl1, Cnot2, Gdpd5, Esam, Tec, Ankfn1, Bcar1, Notch1, Fahd2a, Tmcc3, Fastkd1, Fam221b, Foxj2, Fev, Elavl3, Elfn2, Pdgfc, Glis2, Gga2, Morf4l2, Lmbr1, Gm5089, Zfp583, Gcc1,
Lama1, Rpl9, Fitm2, Gps1, Mn1, Kri1, Gbp8, Aqp11, Dnajb4, Fpgt, Tle2, Tm2d2, Puf60, Herc4, Cmas, Mxra8, Kbtbd4, Hhex, Tcta, Immp1l, Herpud1, Gdnf, Wbp1, Nim1k, Tnk1,
Eef1d, Zbtb16, Asah1, Def6, Slc35f5, Tex2, Gpatch2, Cep250, Palm3, Polb, Prrc2a, Sh3gl2, Cerkl, Fam114a1, Slc29a3, Xndc1, Bloc1s2, Pard3b, Ppp1r21, Vps37a, Arid3c, Psme3ip1, Zfp277, Rgcc, Cttn,
Tspan4, Csnk1g2, Foxb2, Dock1, Irx4, Acot11, Sh2d1a, Chd4, Prdm5, Shb, Thap2, Trim36, Rab3d, Myo6, Agbl3, Psmb1, Gabrq, Dnajb9, Cspp1, Abcb9, Mmgt1, Naa50, Tm9sf4, Top6bl, Shisal2a,
Pkib, Map3k2, Drp2, Saxo6, 4933427D14Rik, Tmem117, Chst2, Ehd1, Mrpl3, Dstn, Stac, Cables2, Tgtp1, Emc8, Trip6, BC025920, Adamtsl4, Nr4a2, Mybl2, Prpf4, Etv5, Cyyr1, Ppl, Egln1, Eif5a2,
Sema4g, Cyb5rl, Iqch, Aig1, Fcsk, Inhca, Spats2l, Kctd17, Hey2, Npc2, Plekhm2, Usp33, Chsy3, Kdelr1, Crls1, Gpr146, Lipt1, Mrps18c, Noazfp, Cdkn1a, Nrg4, Arhgef4, Rnf7l, Pdia4, Tctn1,
E2f1, Gli2, Vrk2, Gpm6b, Myo15a, Plekhh3, Plcg1, Tmem25, Mplkip, Frmpd1, Mab21l2, Asphd2, Dpy19l1, Fbxw4, Ercc6l, Abhd5, Ggt6, Hoxa2, Nadsyn1, Fam76a, Pfkfb1, Anp32e, Bend4, Rasgrp1, Tst,
Zc3h11a, Nubpl, Slc25a16, Espn, Hibadh, Sbk1, Nedd1, Prdx3, Agrp, Aifm1, Snrpd1, Kif1a, Hlf, Spring1, Klhl15, Leprot, Gfod1, Pkn2, Ankrd13a, Otud5, Fam229b, Dio3, Rasgef1c, Slc44a2, Slc16a5,
Anln, Cbll1, Efnb2, Ctsf, Tbc1d19, Tgm2, Rnf24, Ptprs, Ftsj3, Slc25a31, Adipor2, Ptrh2, Etfb, Atp2a2, Smg7, Taf1a, Rnf7, Slc39a8, Nol6, Hps3, Mpped1, Mrpl2, Pik3r2, Mnt, Krit1,
Stard4, Usp1, Tgfb3, Dnajc5, Snip1, Cacybp, Cdh1, Ppt1, Rpl23, Tomm20l, Gm8281, Fstl5, Traf1, Asic2, B3galt5, Nup188, Fah, Lypla2, Dolpp1, Inpp5k, Rasgrp2, Sh3bp5, Nsl1, Cyfip1, Parp9,
Foxq1, Pus7l, Pex19, Gadd45b, Fgd5, Bcl2l13, Clk2, Wnt9a, Mogat2, Sptbn1, Gm20708, Med21, Pbx3, Acap2, Dynlt1, Nipsnap3b, Tmub2, Cth, Gm5475, Plek2, Tbkbp1, Vps18, Cyp2w1, Lztfl1, Thsd7a,
Csnk1e, Vmn1r4, Pbk, Rwdd3, Gm10762, Adam15, Rft1, Nek6, Nova2, Ubr4, Trnau1ap, Ubxn4, Pex11g, Gdpgp1, Gpc1, Nr2c1, Fancm, BC016579, Nfs1, Ptp4a2, Nckap1, Vegfc, Hdac4, Kdm6b, Vxn,
Gprc5a, Arhgap22, Cyld, Sowahb, Pllp, Spag9, Tbc1d24, Igfbp4, Plaur, Rasl10b, Prss32, Ugdh, Epc1, Avpi1, Rnaseh2c, Cmc4, Chka, Uhmk1, Atp10a, Phlda3, Trappc2l, Vamp2, Phax, Sorbs2, Rnf6,
Arfgap3, R3hcc1, Slc60a1, Zfp882, Rhoq, Ccdc150, Cep290, Homer1, Cplane1, Kif5b, Tmem191, Lif, Harbi1, Axdnd1, Slc30a6, Slc4a9, Kdm2b, Yipf6, Creld1, Slc25a22, Cep68, Oard1, Trp53inp2, Nup42, Git2,
Sec61g, Nop2, Rbms1, Cetn2, Lamtor4, Plk2, Efhc1, Septin5, Elac2, Atg16l2, Rps21, Wdhd1, Adam11, C2, Azi2, Prepl, Gpr85, Alg14, Lyset, Rgma, Arl4a, Ankrd6, Myb, Cdkn1c, Hace1,
Tmem63b, Blvrb, Lrrc7, Larp6, Pdcd6ip, Ddr1, Stambpl1, Palm, Plod3, Cep70, Hpcal4, Krcc1, Yju2b, Clvs2, Apeh, Usf1, Pacsin1, Rnf185, Synm, Flvcr1, Psg18, Zfp451, Dlx6, Kdsr, Zfp367,
Tcp11l1, Ipo4, Slc52a2, Cisd1, Snx21, Lyar, Ttl, Adss2, Igsf8, Flt1, Aldh3b1, Jak2, Riok3, Eny2, Klhl26, Zzz3, Lman2l, Cenpt, Slc10a3, Fmr1, Tcfl5, Cpne9, Myrf, Nudcd2, Ficd,
Ubxn10, Cd200, Tacr2, Orc3, Lmo3, Lonp2, Chrna7, Mturn, Cep85l, Map4k4, Ppm1g, Jchain, Fstl3, Selenom, Rassf1, Hyls1, Mrpl12, Cog5, Stbd1, Katnbl1, Ttc7, Rhot1, Gm20518, Arhgap12, Tomm6,
Tstd2, Add1, Spag16, Col7a1, Stk32a, Cenpv, Med8, Snx13, Zfand2b, Fcgr1, Zfp12, Tex30, Cldn12, Golga5, Cyhr1, Gmfg, Dmac2l, Cish, Stx18, Yif1b, Wapl, Rtca, Runx1t1, Lamtor1, Pdpr,
Lcp1, F2rl1, Tmem151b, Zfp768, Rad51c, Numbl, Dclre1b, Glcci1, Gskip, Mbtd1, Bcl11a, Cep57l1, Far1, Slc2a1, Ptp4a1, Sin3a, Usp14, Prkce, Rapgef6, Cnbp, Bag2, Lgals3, Tmem260, Slc19a2, Ermp1,
Wdr83, Slc66a1, Mib2, Csf1, Tmem35b, Onecut3, Pex1, Lhb, Cep162, Cop1, Fam221a, Rfc1, H2bc14, Ppargc1b, Hivep2, Plec, Rcbtb2, Strbp, Fam135a, Abca17, Cog4, Tmem237, Ankrd34b, Echs1, Psat1,
Optn, Atp5f1c, Dusp4, Supt5, Relb, Uhrf1, Rab11fip2, Slc25a24, Scmh1, Cfap54, Rnd1, Nsun5, Atp2c2, Itpr2, Atp6v1h, Pbrm1, Mapk1ip1l, Tspan14, Ubqln1, Myh10, Mageh1, Spcs1, Rpp25l, Ints7, Ilrun,
Tgfb1i1, Pick1, Rps20, Ehbp1, Grp, Sema4c, Slc10a7, Xrcc6, Tjap1, Ccno, Psme3, Map3k10, Atg101, Gm11627, Hnrnpf, Pitrm1, Vwa5b2, Gm20532, Fkbp4, Ctdspl2, Csmd3, Ccdc73, Dhdh, Ube3a, Ing2,
Dynll2, Stat5b, Ldah, Gabarapl2, Senp7, Bod1, Meiosin, Smim10l1, Hmmr, Exoc2, Xtbd1, Tmem41b, Fhip1b, Arfip1, Ybx2, Itpka, Actr2, Hoxa1, Baiap2l1, Adgb, Plin4, Marchf6, Fbxw11, Tbc1d12, Ppp1r8,
Rapgefl1, Axin1, Ppp1r15a, Erbb2, Hcls1, Psmg4, Snx15, Hsf4, Mamdc2, Golga2, Tnfaip3, Ctnnd1, Pkmyt1, Tgif2, Sim2, Aifm2, Cadps2, Dgat2, Dpp8, Wdr86, Gm5447, Atp2c1, Ik, Nat8f1, Il6st,
Ube2e2, Slc4a1ap, Msh4, Ptcd3, Sel1l3, Col16a1, Xpo7, Stk35, Ssr3, Gtf2b, Sorcs3, Lss, Hmga2, Adamts8, Chst11, Taf10, Neurl4, Fbxl13, Lsm4, Mpv17l2, Intu, Acadm, Lrp12, Ndufc1, Mmadhc,
Capn10, Brdt, Washc5, Mfsd1, Cdv3, Dusp3, Hnrnph2, Ppil4, Ccng1, Prkrip1, Sec22c, Slx1b, Dffb, Rgs9bp, Marchf10, Gm21974, Ajap1, Socs1, Calcoco2, Tmx1, Mcidas, Akr7a5, Rad51ap2, Akip1, Rad54b,
Tomm20, Papolb, Nbl1, Pdk4, Hspa9, Tpra1, Disc1, Spred2, Vamp4, Slc15a1, Rnasek, Sgsm1, Tes, Atraid, Vav3, Ciz1, Pate2, Jmjd7, Smn1, Arhgap4, Aldh7a1, Tsen34, Fv1, Cadm4, Rmnd5b,
Cdc34, Flvcr2, Pak1, Atg4c, Cxxc4, Tex261, Cnot7, Noc4l, Phip, Aars2, Tspan12, Naxe, Wbp1l, Anks6, Cbln1, Timm9, Crym, Trim34a, Ptch2, Tssc4, Prpsap2, Nipal3, Ubl3, Dmc1, Patz1,
Fam89a, Mdk, Mfge8, Hadha, Tsacc, Ccne1, Ccna2, Ttyh3, Zfyve28, Mink1, Il10rb, Mindy1, Mboat2, Mtnap1, Cd44, Tmcc1, Cdan1, Thsd7b, Gtf3c1, Trim67, Irak4, Gpr180, Txn1, Sfxn2, Rdh10,
Rnf8, Hspb8, Pitpna, Tmem106c, Slc25a25, Trappc13, Drc3, Epha2, Emilin2, Zbtb43, Krtcap3, S1pr5, Zbtb46, Vdac1, Tex19.1, Cdc7, Fam50a, Pramel7, Ints9, Gnai2, Fundc2, Prodh, Tubb6, Apol8, Tbl1x,
Spart, Med18, Mettl13, Galns, Aurkaip1, Lgr5, Txlng, Dlgap4, Poldip2, Mertk, Apaf1, C2cd3, Helq, Dcun1d5, Ttll11, Ppp1r14a, Dnajc3, Rnf170, Mthfd1, Arid2, Tnfaip8, Tmed8, Ccdc136, Cnst, Mdfic,
B4galt2, Plxna2, Gpr137c, Cmpk1, Ric8b, Pkig, Clec2l, Sqor, Bcat1, Mapkap1, Tuft1, Pheta2, Clock, Sf3b5, Mmp11, Ccdc134, H2ac25, Slc29a2, Dgcr2, Adamts1, Oxld1
